Organism: Rattus norvegicus
Source: Reactome, Enrichment Map gene sets
Note: members projected from human orthologs

Genes (39):
Ccnh, Cdk7, Cetn2, Chd1l, Cul4a, Cul4b, Ddb1, Ddb2, Ercc1, Ercc2, Ercc3, Ercc4, Ercc5, Gtf2h1, Gtf2h2, Gtf2h3, Gtf2h5, Mnat1, Parp1, Parp2, Pias1, Pias3, Rad23a, Rad23b, Rbx1,
Rpa1, Rpa2, Rpa3, Rps27a, Sumo1, Sumo2, Sumo3, Ubb, Ubbl1, Ubc, Ube2i, Usp45, Xpa, Xpc

Pathway: Formation of Incision Complex in GG-NER
Identifier: R-RNO-5696395.1
